# renal water homeostasis

Organism: Gallus gallus
Source: Gene Ontology annotations
Aspect: biological process
Evidence codes: IEA electronic annotation

Renal process involved in the maintenance of an internal steady state of water in the body.

Genes annotated directly (2):
- AQP2 (aquaporin 2): involved in, IEA
- WFS1 (wolframin ER transmembrane glycoprotein): involved in, IEA

Further genes annotated to more specific terms (2):
- HAS2 (hyaluronan synthase 2)
- AQP1 (aquaporin 1)

Identifier: GO:0003091
Synonyms: water homeostasis by the renal system
Parent terms: is a renal system process; is a multicellular organismal-level water homeostasis
Child terms with annotated genes: renal water transport (2)
